maintenance of epithelial integrity, open tracheal system (GO:0035160)
Drosophila melanogaster, FlyEnrichr library GO Biological Process 2018

Set type: genes annotated to a Gene Ontology biological process

Genes (12):
Lac, if, cv-c, shg, rhea, peb, IKKepsilon, Mkp3, mys, rho, Egfr, mew
